Organism: Mus musculus
Source: Gene Ontology annotations
Aspect: biological process
Evidence codes: ISO sequence orthology

Genes annotated directly (1):
- Vegfa (vascular endothelial growth factor A): involved in, ISO

GO term: basophil chemotaxis
The movement of a basophil in response to an external stimulus.
Identifier: GO:0002575
Parent terms: is a granulocyte chemotaxis
